GO term: regulation of interleukin-4 production
Species: Rattus norvegicus
Database: Gene Ontology annotations
Description: Any process that modulates the frequency, rate, or extent of interleukin-4 production.
Identifier: GO:0032673
Synonyms: regulation of IL-4 production
Parent terms: is a regulation of cytokine production
Regulates: regulates interleukin-4 production
Child terms with annotated genes: negative regulation of interleukin-4 production (9); positive regulation of interleukin-4 production (27)
Aspect: biological process
Evidence codes: ISO sequence orthology

Genes annotated directly (1):
- RT1-Db1 (RT1 class II, locus Db1): involved in, ISO

Shown not to apply (1):
- Lgals5 (galectin 5)

Further genes annotated to more specific terms (35):
Gata3, Prg2, Cd3e, Lef1, Zfpm1, Icoslg, Sash3, Slc7a5, Havcr2, Scgb1a1, Zp3, Lgals5, Epx, Fcer1g, Ddit3, Rara, Tnfsf4, Ndfip1, Cd40lg, Mir301a, RT1-A2, Cebpb, Nlrp3, Il33, Cd1d1,
Cd83, Irf4, Syk, Cd28, Il1rap, Foxp3, Il20rb, Mir320a, Prkcz, Prkcq
